Set: Abnormal Tail Bud Morphology MP:0002861
Species: Mus musculus
Database: Enrichr library MGI Mammalian Phenotype Level 4 2024
Set type: genes associated with a phenotype
Resource: http://www.informatics.jax.org/

Genes (23):
Ndufb5, Slc30a9, Wnt3a, Mthfd1, Uqcc3, Wls, Srd5a3, Setd5, Dact1, Pigq, Palb2, Coq6, Isyna1, Glmn, Dnaaf2, Nr6a1, Ppp1r35, Lrp6, Tmed2, T, Sass6, Ipo9, Med11
